oleate transmembrane transporter activity (GO:1901480)
Mus musculus, miEAA, GO Annotations indirect mature

microRNAs (3):
mmu-miR-201-5p, mmu-miR-29a-3p, mmu-miR-34b-5p
